Organism: Drosophila melanogaster
Source: TransmiR v3, ChIP-seq

Level 1: binding at a predicted promoter (26):
- dme-mir-33
- dme-mir-4964
- dme-mir-967
- dme-mir-4962
- dme-mir-9370
- dme-mir-190
- dme-mir-9374
- dme-mir-4955
- dme-mir-iab-4
- dme-mir-4972
- dme-mir-10
- dme-mir-9384
- dme-mir-4953
- dme-mir-4946
- dme-mir-10404
- dme-mir-4941
- dme-mir-4958
- dme-mir-317
- dme-mir-34
- dme-mir-9371
- dme-mir-277
- dme-mir-4978
- dme-mir-4968
- dme-mir-9373
- dme-mir-282
- dme-mir-4944

Transcription factor: Su(H) (Suppressor of Hairless)
